# nuclear RNA surveillance

Organism: Candida albicans SC5314
Source: Gene Ontology annotations
Aspect: biological process
Evidence codes: IEA electronic annotation

A process that identifies and degrades defective or aberrant RNAs within the nucleus.

Genes annotated directly (2):
- CAALFM_C112350WA (exosome catalytic subunit): acts upstream of or within, IEA
- CAALFM_C402090CA (exosome non-catalytic core subunit): acts upstream of or within, IEA

Further genes annotated to more specific terms (16):
- CAALFM_C101160CA (exosome non-catalytic core subunit)
- CAALFM_C105360CA (non-canonical poly(A) polymerase)
- CAALFM_C106540CA (exosome non-catalytic core subunit)
- CAALFM_C109790CA (TRAMP complex RNA-binding subunit)
- CAALFM_C206660WA (exosome non-catalytic core subunit)
- CAALFM_C209160WA (exosome non-catalytic core subunit)
- CAALFM_C209650WA (uncharacterized protein)
- CAALFM_C305990CA (uncharacterized protein)
- CAALFM_C403740WA (exosome non-catalytic core subunit)
- CAALFM_C700250CA (uncharacterized protein)
- CAALFM_CR02550CA (exosome non-catalytic core subunit)
- GBP2 (single-stranded telomeric DNA-binding/mRNA-binding protein)
- PAP1 (polynucleotide adenylyltransferase)
- RRP42 (exosome non-catalytic core subunit)
- RRP6 (exosome nuclease subunit)
- SBP1 (Sbp1p)

Identifier: GO:0071027
Synonyms: nuclear aberrant RNA catabolic process; nuclear RNA quality control
Parent terms: is a RNA surveillance
Child terms with annotated genes: nuclear mRNA surveillance (15); nuclear polyadenylation-dependent rRNA catabolic process (7); nuclear polyadenylation-dependent snoRNA catabolic process (2); nuclear polyadenylation-dependent snRNA catabolic process (2); TRAMP-dependent tRNA surveillance pathway (7); nuclear polyadenylation-dependent CUT catabolic process (2); antisense RNA transcript catabolic process (1); nuclear polyadenylation-dependent ncRNA catabolic process (2)
